Organism: Dictyostelium discoideum
Source: Gene Ontology annotations
Aspect: molecular function
Evidence codes: IPI physical interaction

Genes annotated directly (6):
- erkB (ERK subfamily protein kinase): enables, IPI with abpC PMID:16735078
- fip-1 (filament-interacting protein): enables, IPI with abpC PMID:15383615
- fip-2 (filament-interacting protein): enables, IPI with abpC PMID:15383615
- gnrA (gelsolin-related protein): enables, IPI with abpC PMID:16735078
- pkbA (AKT family protein kinase): enables, IPI with abpC PMID:16735078
- rasD (Ras GTPase): enables, IPI with abpC PMID:16735078

GO term: filamin binding
Binding to a filamin, any member of a family of high molecular mass cytoskeletal proteins that crosslink actin filaments to form networks and stress fibers. Filamins contain an amino-terminal alpha-actinin-like actin binding domain, which is followed by a rod-domain composed of 4 to 24 100-residue repetitive segments including a carboxy-terminal dimerization domain.
Identifier: GO:0031005
Synonyms: filamin C binding; filamin-B binding
Parent terms: is a cytoskeletal protein binding
